protein self-association (GO:0043621)
Mus musculus, miEAA, GO Annotations indirect mature

microRNAs (141):
mmu-let-7b-5p, mmu-miR-101a-3p, mmu-miR-101b-3p, mmu-miR-105, mmu-miR-106a-5p, mmu-miR-106b-5p, mmu-miR-124-3p, mmu-miR-128-3p, mmu-miR-129-1-3p, mmu-miR-129-2-3p, mmu-miR-129-5p, mmu-miR-130a-3p, mmu-miR-132-3p, mmu-miR-136-5p, mmu-miR-138-5p, mmu-miR-146a-5p, mmu-miR-146b-5p, mmu-miR-149-5p, mmu-miR-150-5p, mmu-miR-15a-5p, mmu-miR-17-5p, mmu-miR-181a-5p, mmu-miR-185-5p, mmu-miR-1896, mmu-miR-1897-5p,
mmu-miR-190a-5p, mmu-miR-1943-5p, mmu-miR-1953, mmu-miR-1969, mmu-miR-199a-3p, mmu-miR-199b-3p, mmu-miR-19a-3p, mmu-miR-1b-5p, mmu-miR-200b-3p, mmu-miR-200c-3p, mmu-miR-203-3p, mmu-miR-204-5p, mmu-miR-206-3p, mmu-miR-20a-5p, mmu-miR-20b-5p, mmu-miR-211-5p, mmu-miR-223-3p, mmu-miR-23a-3p, mmu-miR-24-3p, mmu-miR-26a-5p, mmu-miR-27a-3p, mmu-miR-27b-3p, mmu-miR-291a-3p, mmu-miR-294-3p, mmu-miR-295-3p,
mmu-miR-299a-3p, mmu-miR-29b-3p, mmu-miR-302a-3p, mmu-miR-302b-3p, mmu-miR-302d-3p, mmu-miR-3064-5p, mmu-miR-3065-5p, mmu-miR-3085-3p, mmu-miR-3087-3p, mmu-miR-3090-3p, mmu-miR-3097-3p, mmu-miR-31-5p, mmu-miR-3108-5p, mmu-miR-3110-5p, mmu-miR-324-3p, mmu-miR-329-3p, mmu-miR-335-3p, mmu-miR-335-5p, mmu-miR-338-5p, mmu-miR-340-5p, mmu-miR-344d-3p, mmu-miR-344e-3p, mmu-miR-345-3p, mmu-miR-3470a, mmu-miR-3473a,
mmu-miR-3473c, mmu-miR-3474, mmu-miR-34a-5p, mmu-miR-34b-5p, mmu-miR-362-3p, mmu-miR-363-5p, mmu-miR-381-3p, mmu-miR-410-3p, mmu-miR-421-3p, mmu-miR-425-5p, mmu-miR-429-3p, mmu-miR-452-5p, mmu-miR-463-5p, mmu-miR-466b-3p, mmu-miR-466c-3p, mmu-miR-466d-5p, mmu-miR-466f-3p, mmu-miR-466f-5p, mmu-miR-466i-3p, mmu-miR-466i-5p, mmu-miR-466k, mmu-miR-466l-3p, mmu-miR-466l-5p, mmu-miR-466m-3p, mmu-miR-466n-3p,
mmu-miR-466n-5p, mmu-miR-466o-3p, mmu-miR-466p-3p, mmu-miR-466q, mmu-miR-467f, mmu-miR-471-3p, mmu-miR-488-3p, mmu-miR-489-3p, mmu-miR-491-5p, mmu-miR-501-5p, mmu-miR-503-5p, mmu-miR-5098, mmu-miR-5101, mmu-miR-5107-5p, mmu-miR-511-3p, mmu-miR-5125, mmu-miR-5127, mmu-miR-532-3p, mmu-miR-539-3p, mmu-miR-541-5p, mmu-miR-568, mmu-miR-574-5p, mmu-miR-590-3p, mmu-miR-592-5p, mmu-miR-669c-3p,
mmu-miR-669e-3p, mmu-miR-669f-3p, mmu-miR-669n, mmu-miR-684, mmu-miR-692, mmu-miR-717, mmu-miR-743a-3p, mmu-miR-743b-3p, mmu-miR-758-3p, mmu-miR-7b-5p, mmu-miR-873a-5p, mmu-miR-875-3p, mmu-miR-882, mmu-miR-883b-5p, mmu-miR-9-5p, mmu-miR-93-5p
